Organism: Danio rerio
Source: Alliance of Genome Resources disease annotations
Evidence codes: IEA electronic annotation

Associated genes (1):
- sco2 (synthesis of cytochrome C oxidase 2): implicated via orthology, IEA based on SCO2 (Hsa)

Disease: mitochondrial complex IV deficiency nuclear type 2
A COX deficiency, infantile mitochondrial myopathy that has material basis in compound heterozygous mutation in the SCO2 gene on chromosome 22q13.
Identifier: DOID:0080357
Synonyms: CEMCOX1; fatal infantile cardioencephalomyopathy due to cytochrome c oxidase deficiency 1; fatal infantile cytochrome c oxidase deficiency with cardioencephalomyopathy; MC4DN2
Parent terms: is a COX deficiency, infantile mitochondrial myopathy; is a autosomal recessive disease
